ATF6 (activating transcription factor 6)
Homo sapiens, ChEA3 tissue library, cervix

Content: genes co-expressed with the factor in samples of this tissue

Co-expressed genes (300):
FRMPD1 EIF3EP2 PLPP5 NAAA CD33 FGD5P1 HEPACAM RPL21P135 TEDDM1 ACOT13 SLC17A8 SLC39A8 SCN2B FNBP1 RBM22P2 RPL22P11 AC010886.2 MTRNR2L7 CTSLP2 AC005480.1 DNAJC24 RP11-449H3.3 CDC20B STRIP2 IL18
RPS7P11 CRIPT GPR83 TCHP ZNF280B CSMD1 PDLIM3 SLC35A1 AC009413.2 TPH1 RP11-15G8.1 RPSAP48 AGA RNF157 DDX59 SLAMF9 GALM EBF1 LIPH ZSCAN22 RP11-347C12.3 NANOGNB LTA4H SPACA7 CLINT1
CSF2RA TRAPPC2B FOXP1 LACTB RPL9P32 CRB1 CABYR ARID3A TNIP3 SGTB SRL THOC7 LRRC69 RPS6KA6 S1PR2 TRIM38 CCNB3P1 PCDHB11 NEUROD1 RP11-38O23.4 DPY19L1P1 RP11-244J10.1 NACA4P AC013429.5 MLLT3
RP11-466H18.1 PCYT1B RNF111 FFAR2 NSMAF RP11-480N24.4 SCYL3 DNAJC18 RSPH10B2 RP11-217O12.1 LSM5 RPS12P23 MOBP RPL26P35 AC006386.1 AC012005.1 RPL35P9 KCTD6 B3GALT5 RPL21P33 RP11-270M14.1 ZFP14 CTC-543D15.1 CTD-2248H3.1 RPS24P17
WFDC3 MORN3 RP11-451G4.2 CFAP68 CD68 NANOG SLC41A2 NOG AC012065.5 RAD54L2 HNF4A OR8B7P EYA1 BEND2 APOC4-APOC2 VPS35 C3orf70 RPL12P16 KCNJ3 PCDHGA10 RPL31P61 SNX27 CFAP206 RPL39L SLC25A37
RPS3AP44 SLC16A7 SLC13A5 YWHAQP5 RPL17-C18orf32 POLB TRDMT1 RP11-864G5.1 TERF1 RPL7P47 AC093142.2 FTLP3 ANKS4B IL12RB1 RPS19P1 PGA3 RP11-44M6.3 RPL17P33 AC010287.1 RP11-524O24.2 HS3ST3B1 ZNF688 AC010468.1 MKRN9P AICDA
RP11-731J8.1 RP3-406A7.3 RP11-613M5.2 B3GAT2 LRRC56 FLT3LG CCDC88A RP11-354K4.1 BTBD9 PEAK3 CORIN APOBEC3D RP11-492M23.2 RP11-169K16.8 AC013470.6 DAW1 AIPL1 EIF2B3 CYP20A1 GPALPP1 CRTAM GTF2IRD1P1 CD226 GSDMA RPL7P6
MYL6P1 RP11-382A20.1 DNAAF6 CAMK2B THUMPD2 RPL10P3 NEK10 AC007383.6 TERF1P5 CCDC170 CCRL2 MLKL SNX15 G6PC2 RNF175 APOC1 RP11-349N19.2 RP4-612B15.2 HOXA5 PODNL1 PTGIR FCRL1 NECAB2 CEACAM22P MAPRE2
RP11-629B11.4 RP11-693N9.2 AIMP1 RPS4XP18 TBC1D30 DLX6 ARHGAP42P5 OSBPL6 IRAK2 DECR1 GP5 MSNP1 RP11-347H15.5 DOCK4 CASP4 MBD4 DCTN6 RP11-953B20.2 TSG101 RPL7P51 LYN TTC32 RP11-259P15.1 MARCO RPL24P4
MUC17 RP11-809N15.3 RPL34P31 RP11-522B15.1 RPS18P12 RPL12P14 FBXO48 IZUMO2 RP4-569D19.5 RP11-690D19.1 VRK3 ZNF414 RP11-824M15.3 CASP1P2 ACOD1 LRRK2 RPL21P66 GPR42 CELF4 ME2 HNF1A CDC40 HLA-DQB1 RAB31 RPS3AP49
RPL21P107 RPS12P2 BTN3A2 RPL24P2 RP11-277P12.6 RP11-294O2.1 UBE3D PDE6B RP11-366M4.2 DRAM2 OARD1 FTH1P12 RP11-484L7.1 RBPJ PCDH9 PDSS1 SHOX SPP1 FAAP24 NPM1P22 GON4L ZBTB8OSP2 ANAPC16 RPL7P56 CNKSR2
RSRC1 RP11-302I18.1 NLRC4 RP11-336N8.3 RPL19P13 STAG2 RP11-566K19.12 CPVL TIMP1 TLR6 RNF141 APH1B MARVELD2 TMEM239 RPL5P1 KLHL34 SLC48A1 AC069542.1 RP11-490K7.1 GIMAP1 ZNF90 RPS6P16 CYP4F62P BOLA2 ZNF660
